GO term: glycine amidinotransferase activity
Species: Gallus gallus
Database: Gene Ontology annotations
Description: Catalysis of the reaction: L-arginine + glycine = L-ornithine + guanidinoacetate.
Identifier: GO:0015068
Parent terms: is a amidinotransferase activity
Aspect: molecular function
Evidence codes: IBA biological aspect of ancestor; IEA electronic annotation; ISS sequence or structural similarity

Genes annotated directly (2):
- GATM (glycine amidinotransferase): enables, IEA; ISS; IBA
- A0A8V0Z3J2: enables, IEA; IBA
